Organism: Xenopus tropicalis
Source: Alliance of Genome Resources disease annotations
Evidence codes: IEA electronic annotation

Associated genes (1):
- kif5c (kinesin family member 5C): implicated via orthology, IEA based on KIF5C (Hsa)

Disease: complex cortical dysplasia with other brain malformations 2
A complex cortical dysplasia with other brain malformations that has material basis in autosomal dominant inheritance of heterozygous mutation in the kinesin family member 5C (KIF5C) gene on chromosome 2q23.
Identifier: DOID:0090133
Synonyms: CDCBM2
Parent terms: is a autosomal dominant disease; is a complex cortical dysplasia with other brain malformations
